Organism: Homo sapiens
Source: MSigDB 2026.2.Hs, GO biological process

Members (13):
- ABCC4 (ATP binding cassette subfamily C member 4 (PEL blood group))
- ABCG2 (ATP binding cassette subfamily G member 2 (JR blood group))
- SLC17A1 (solute carrier family 17 member 1)
- SLC17A2 (solute carrier family 17 member 2)
- SLC17A3 (solute carrier family 17 member 3)
- SLC17A4 (solute carrier family 17 member 4)
- SLC22A12 (solute carrier family 22 member 12)
- SLC22A13 (solute carrier family 22 member 13)
- SLC23A1 (solute carrier family 23 member 1)
- SLC29A2 (solute carrier family 29 member 2)
- SLC29A3 (solute carrier family 29 member 3)
- SLC2A9 (solute carrier family 2 member 9)
- SLC52A1 (solute carrier family 52 member 1)

Set: GOBP_URATE_TRANSPORT
urate transport
Exact source: GO:0015747
